Disease: osteogenesis imperfecta type 5
Species: Danio rerio
Database: Alliance of Genome Resources disease annotations
Description: An osteogenesis imperfecta that has material basis in mutation in the IFITM5 gene on chromosome 11p15.
Identifier: DOID:0110344
Synonyms: IFITM5-RELATED CONDITION; OI5; OI, TYPE V; osteogenesis imperfecta type V
Parent terms: is a autosomal dominant disease; is a osteogenesis imperfecta
Evidence codes: IEA electronic annotation

Associated genes (2):
- ifitm5 (interferon induced transmembrane protein 5): implicated via orthology, IEA based on IFITM5 (Hsa), Ifitm5 (Mmu)
- suco (SUN domain containing ossification factor): implicated via orthology, IEA based on Suco (Mmu)
